Organism: Homo sapiens
Source: Harmonizome dataset GeneSigDB Published Gene Signatures
Set type: PubMedID
Association: gene-PubMedID associations by PubMedID of publication reporting gene signature
Measurement: association by data aggregation

Genes (85):
- ERBB3 (erb-b2 receptor tyrosine kinase 3)
- CCNA2 (cyclin A2)
- GPR85 (G protein-coupled receptor 85)
- TP63 (tumor protein p63)
- MARK1 (microtubule affinity regulating kinase 1)
- GATA4 (GATA binding protein 4)
- CDK1 (cyclin dependent kinase 1)
- EGFL6 (EGF like domain multiple 6)
- RAD51AP1 (RAD51 associated protein 1)
- MAL (mal, T cell differentiation protein (MAL blood group))
- CDC6 (cell division cycle 6)
- BAK1 (BCL2 antagonist/killer 1)
- FGFR2 (fibroblast growth factor receptor 2)
- GREB1 (growth regulating estrogen receptor binding 1)
- PRKCA (protein kinase C alpha)
- CDC25C (cell division cycle 25C)
- TFEC (transcription factor EC)
- CCND1 (cyclin D1)
- EPCAM (epithelial cell adhesion molecule)
- FGF1 (fibroblast growth factor 1)
- ETV4 (ETS variant transcription factor 4)
- TSHZ2 (teashirt zinc finger homeobox 2)
- CDT1 (chromatin licensing and DNA replication factor 1)
- RGS2 (regulator of G protein signaling 2)
- RCOR2 (REST corepressor 2)
- TCF23 (transcription factor 23)
- GPR155 (G protein-coupled receptor 155)
- APAF1 (apoptotic peptidase activating factor 1)
- FRZB (frizzled related protein)
- FHIT (fragile histidine triad diadenosine triphosphatase)
- CDC20 (cell division cycle 20)
- NUSAP1 (nucleolar and spindle associated protein 1)
- STARD5 (StAR related lipid transfer domain containing 5)
- RAB3D (RAB3D, member RAS oncogene family)
- BUB1B (BUB1 mitotic checkpoint serine/threonine kinase B)
- PERP (p53 apoptosis effector related to PMP22)
- TNFRSF19 (TNF receptor superfamily member 19)
- RGS16 (regulator of G protein signaling 16)
- GATA6 (GATA binding protein 6)
- ADGRG1 (adhesion G protein-coupled receptor G1)
- ARHGDIB (Rho GDP dissociation inhibitor beta)
- GLIPR1 (GLI pathogenesis related 1)
- CCNB1 (cyclin B1)
- TCF21 (transcription factor 21)
- WT1 (WT1 transcription factor)
- EHF (ETS homologous factor)
- CSF1 (colony stimulating factor 1)
- ECT2 (epithelial cell transforming 2)
- GFRA1 (GDNF family receptor alpha 1)
- TGFA (transforming growth factor alpha)
- NDRG2 (NDRG family member 2)
- LPAR3 (lysophosphatidic acid receptor 3)
- CCNB2 (cyclin B2)
- RERG (RAS like estrogen regulated growth inhibitor)
- BUB1 (BUB1 mitotic checkpoint serine/threonine kinase)
- SRC (SRC proto-oncogene, non-receptor tyrosine kinase)
- RHPN2 (rhophilin Rho GTPase binding protein 2)
- RAB25 (RAB25, member RAS oncogene family)
- CELSR1 (cadherin EGF LAG seven-pass G-type receptor 1)
- SFRP1 (secreted frizzled related protein 1)
- CCNE1 (cyclin E1)
- TOM1L1 (target of myb1 like 1 membrane trafficking protein)
- IGFBP2 (insulin like growth factor binding protein 2)
- GRB14 (growth factor receptor bound protein 14)
- GNA14 (G protein subunit alpha 14)
- BRCA1 (BRCA1 DNA repair associated)
- CKS2 (CDC28 protein kinase regulatory subunit 2)
- GRHL1 (grainyhead like transcription factor 1)
- RGS11 (regulator of G protein signaling 11)
- E2F1 (E2F transcription factor 1)
- PLK1 (polo like kinase 1)
- RACGAP1 (Rac GTPase activating protein 1)
- CDH1 (cadherin 1)
- DDIT4L (DNA damage inducible transcript 4 like)
- CDKN2A (cyclin dependent kinase inhibitor 2A)
- GNAI1 (G protein subunit alpha i1)
- BCL2L10 (BCL2 like 10)
- RAD23B (RAD23 nucleotide excision repair protein B)
- MYB (MYB proto-oncogene, transcription factor)
- FOSL1 (FOS like 1, AP-1 transcription factor subunit)
- FGFR3 (fibroblast growth factor receptor 3)
- RIN1 (Ras and Rab interactor 1)
- GADD45A (growth arrest and DNA damage inducible alpha)
- LSR (lipolysis stimulated lipoprotein receptor)
- PAWR (pro-apoptotic WT1 regulator)

Set: 18234966-Table2
Study: PMID:18234966
Link: http://genesigdb.org/genesigdb/signaturedetail.jsp?signatureId=18234966-Table2
